# ZNF175 (zinc finger protein 175)

Organism: Homo sapiens
Source: ChEA3 tissue library, adipose
Content: genes co-expressed with the factor in samples of this tissue

Co-expressed genes (300):
KIF3A, ZNF41, ZNF486, CEP135, ZNF623, MED14, TPR, LIN54, DNAJC10, IFT81, TYW5, ZNF677, PHAX, SEC24B, ZNF587, SMC3, THAP6, BCLAF1, ZNF639, ZNF134, STAM2, ZNF585B, ZC3H14, ANKIB1, ZNF549,
EIF4G3, CDC27, SLK, SPEF2, C17orf75, SS18, RAD18, ZNF681, DDX18, ZNHIT6, PPIP5K2, TCEANC2, TMOD3, BTBD7, SLC30A4, KIAA0753, CLINT1, DENND2C, ICE1, GMEB1, ZZZ3, NCOA7, NPAT, CEP290, SMAD5,
QTRT2, TEX10, DDX46, GOLGB1, PRR3, RNMT, BRAP, KRIT1, ZNF737, NSRP1, VIRMA, ZDBF2, SUPT16H, ABI2, NSD3, ZNF354C, ELP1, ZNF439, NIN, AKAP11, MLH3, CAMSAP2, PPFIBP1, MTBP, RPS6KB1,
CCDC186, QSER1, HMGXB4, MTAP, TRIP11, RSF1, GJC1, PUS10, ZNF558, ZBTB38, ZNF470, TTC3, SEC61A2, COG6, MTREX, MLLT10, EIF3A, WDR44, SPATS2, ZNF136, FNDC3A, BAZ1B, SLC26A2, GOLGA4, GOLIM4,
TOPBP1, TEAD1, MINDY2, MCFD2, MPHOSPH9, GPATCH1, TADA2A, ZNF507, BDP1, ZFP14, ZNF431, ZNF225, RALGAPB, AJAP1, EBLN2, DZIP3, PCM1, ZGRF1, TAF2, MPHOSPH8, CTD-2245F17.3, CEP78, ZNF605, PLEKHA8, RBM25,
PWWP2A, CRNKL1, SDCCAG8, XIAP, CCNT1, UTP14C, TPP2, LRRFIP1P1, SMC2, PALS1, ZNF365, ZNF532, CHM, GCC2, TMEM67, ODF2L, DOCK7, C9orf85, MSH6, PRKD3, PHF3, GMPS, ZEB1, TRMT10B, ZNF343,
SLFN5, KIDINS220, GOLGA8R, NBR1, NCOA3, CSTF3, CYP4V2, SRFBP1, DIS3, NCBP3, PNPT1, DPY19L3, ZBTB24, SEH1L, ZNF555, BRWD3, XRN1, ERC1, INPP4B, ZNF347, NUP50, ZNF230, GPATCH8, OTUD4, MTPAP,
FAM117B, ZMYM6, SYNRG, ZNF667, ZMYM4, ZNF184, TAX1BP1, ZNF614, THUMPD1, ZNF440, RMP64, UACA, KNTC1, ZNF660, ZKSCAN5, RAD50, UHRF2, PIBF1, SCAI, GTPBP10, ZFR, FIRRM, UGGT2, TTC17, RAB22A,
EPG5, MAP4K5, TRAF6, ZNF773, ZMYM5, TOGARAM1, ZNF738, GIGYF2, SGTB, ZKSCAN3, WDR17, USP13, PAK1, ZNF780B, PHACTR4, ZNF93, ZC3H12C, CNOT4, PIK3C2A, PHF20L1, SPAST, BBX, KLHL28, ZNF595, SNIP1,
FAM120B, NEK1, RELCH, ARCN1, BOD1L1, ZDHHC21, NKAPD1, CCL28, KAT6B, WDFY2, GOSR1, POLK, ZNF674, ZNF621, ZNF197, CBX5, MTNAP1, ZSCAN30, GABPB2, PEAK1, EXOG, SMC5, CD2AP, ASB7, PPHLN1,
CDC73, LATS1, RFC1, SAMD8, ZNF292, ADGRL2, PHF20, LRP6, EXOSC2, DNAJC16, ABI3BP, NR2C2, ZNF713, PRDM10, MIA3, AVL9, SMARCAD1, ZNF708, CCDC174, ARHGAP21, NUCLEOLIN, NHS, SPICE1, ADTRP, GSTCD,
CDC42BPA, RPLP0P2, PIAS1, ZNF791, TUT4, AP1S3, SENP6, MED17, TMEM170A, CEP83, CREB3L2, ZNF542P, RFX7, RIMOC1, ZNF616, ROBO1, GTF2H2, HDIP1, TGS1, PRDM4, TRIM23, CCDC149, ELK4, ATG2B, NOL8
